Gene class: Elevated expression in Glioblastoma Multiforme (TCGA) (cancer) (part 2 of 2)
Species: Homo sapiens
Database: Human Protein Atlas

Genes, continued:
- TMEM200C: (cancer enhanced, 4.3 pTPM)
- SLC24A2: (group enriched, 2.6 pTPM)
- CNIH2: (cancer enriched, 39.2 pTPM)
- UCHL1: (cancer enhanced, 316.6 pTPM)
- TMEM229A: (cancer enhanced, 3.4 pTPM)
- HES6: (cancer enhanced, 164.5 pTPM)
- SCG5: (group enriched, 82.0 pTPM)
- OSBPL6 (oxysterol binding protein like 6): (cancer enhanced, 11.0 pTPM)
- SMIM48: (cancer enriched, 280.2 pTPM)
- FAM167A: (group enriched, 16.1 pTPM)
- SH3BGR: (cancer enhanced, 56.0 pTPM)
- MAG (myelin associated glycoprotein): (cancer enriched, 39.9 pTPM)
- TMEM59L: (cancer enriched, 118.3 pTPM)
- NYAP1: (cancer enhanced, 7.7 pTPM)
- LHFPL4: (group enriched, 11.9 pTPM)
- NPY2R: (cancer enhanced, 1.7 pTPM)
- SERP2: (cancer enriched, 11.2 pTPM)
- CLU: (cancer enhanced, 20296.0 pTPM)
- DDX25: (cancer enhanced, 8.0 pTPM)
- GFAP: (cancer enriched, 6588.9 pTPM)
- FRMPD3 (FERM and PDZ domain containing 3): (cancer enhanced, 5.3 pTPM)
- NCAM1: (cancer enriched, 129.5 pTPM)
- EMILIN3: (cancer enhanced, 21.6 pTPM)
- RASGEF1C: (cancer enhanced, 4.7 pTPM)
- ALOX5AP: (cancer enhanced, 176.0 pTPM)
- RPE65: (cancer enriched, 9.6 pTPM)
- HBG2 (hemoglobin subunit gamma 2): (group enriched, 6.2 pTPM)
- HPCAL4: (group enriched, 9.2 pTPM)
- GDAP1L1: (cancer enriched, 33.7 pTPM)
- ATP1A2: (cancer enriched, 171.0 pTPM)
- ARPP21: (cancer enriched, 9.9 pTPM)
- CLVS2: (cancer enhanced, 1.0 pTPM)
- SHD: (cancer enriched, 27.3 pTPM)
- TSPAN11: (cancer enhanced, 16.2 pTPM)
- TMEM240: (cancer enhanced, 12.7 pTPM)
- SYT4: (cancer enhanced, 3.7 pTPM)
- FAM163B: (cancer enriched, 5.9 pTPM)
- DCX: (cancer enriched, 9.7 pTPM)
- TMOD1: (cancer enhanced, 69.5 pTPM)
- CNPY1: (cancer enriched, 7.3 pTPM)
- CCDC181: (cancer enhanced, 6.7 pTPM)
- ASPNAT (aspartate N-acetyltransferase): (cancer enhanced, 26.1 pTPM)
- PSRC1: (cancer enriched, 136.3 pTPM)
- CACNG8: (cancer enhanced, 2.6 pTPM)
- LRP1B: (cancer enhanced, 6.0 pTPM)
- SNAP91: (group enriched, 7.8 pTPM)
- RNF157: (cancer enhanced, 33.4 pTPM)
- ARHGAP33: (cancer enhanced, 28.1 pTPM)
- MEGF10: (cancer enhanced, 6.8 pTPM)
- ELAVL3: (cancer enriched, 22.5 pTPM)
- SMIM18: (cancer enriched, 3.7 pTPM)
- MT3 (metallothionein 3): (cancer enriched, 4855.9 pTPM)
- DOCK3: (group enriched, 4.0 pTPM)
- SDC3: (group enriched, 240.4 pTPM)
- AVIL: (cancer enhanced, 6.0 pTPM)
- CMTM5: (group enriched, 47.6 pTPM)
- ST8SIA5: (group enriched, 5.4 pTPM)
- RIPPLY2 (ripply transcriptional repressor 2): (group enriched, 6.7 pTPM)
- CPNE6 (copine 6): (cancer enhanced, 2.8 pTPM)
- HAPLN1: (cancer enhanced, 10.6 pTPM)
- TRIM36: (group enriched, 13.9 pTPM)
- SOX11 (SRY-box transcription factor 11): (cancer enhanced, 13.7 pTPM)
- OPRL1: (cancer enhanced, 3.0 pTPM)
- SLC32A1: (cancer enhanced, 1.7 pTPM)
- CDK5R2: (cancer enhanced, 6.5 pTPM)
- CHI3L1: (cancer enriched, 4051.3 pTPM)
- PIPOX (pipecolic acid and sarcosine oxidase): (group enriched, 42.2 pTPM)
- KLRC2: (cancer enriched, 18.6 pTPM)
- TUBB2A: (cancer enhanced, 304.2 pTPM)
- SPSB4: (cancer enhanced, 4.8 pTPM)
- RGS6 (regulator of G protein signaling 6): (group enriched, 12.0 pTPM)
- PLPPR3: (group enriched, 3.5 pTPM)
- GALNT15: (group enriched, 49.2 pTPM)
- CDO1: (group enriched, 77.7 pTPM)
- MAPK8IP1: (cancer enhanced, 110.3 pTPM)
- ITGA7: (cancer enhanced, 76.0 pTPM)
- ST8SIA3: (group enriched, 1.7 pTPM)
- SLC6A11 (solute carrier family 6 member 11): (cancer enhanced, 18.8 pTPM)
- SRRM3: (cancer enhanced, 1.4 pTPM)
- AMER2: (cancer enriched, 8.4 pTPM)
- SERPINA3: (cancer enhanced, 1460.8 pTPM)
- AGT: (group enriched, 475.9 pTPM)
- NES: (cancer enhanced, 240.1 pTPM)
- SMOC1: (cancer enhanced, 53.2 pTPM)
- ADORA1: (cancer enhanced, 66.0 pTPM)
- SLAIN1: (cancer enriched, 96.4 pTPM)
- JAKMIP2: (group enriched, 17.7 pTPM)
- PLPPR5: (group enriched, 5.1 pTPM)
- DISP3: (cancer enhanced, 7.1 pTPM)
- GPR162: (cancer enriched, 43.3 pTPM)
- EGFR: (cancer enriched, 324.2 pTPM)
- TCEAL7 (transcription elongation factor A like 7): (cancer enriched, 76.3 pTPM)
- CYTL1: (group enriched, 40.6 pTPM)
- HTR2A: (cancer enhanced, 1.2 pTPM)
- PMP2: (cancer enriched, 397.6 pTPM)
- TLCD3B: (cancer enriched, 12.5 pTPM)
- C9orf50: (cancer enhanced, 2.3 pTPM)
- LY86: (cancer enhanced, 57.0 pTPM)
- CRB1: (cancer enriched, 19.2 pTPM)
- NKX2-5: (cancer enhanced, 8.8 pTPM)
- AP3B2: (cancer enhanced, 10.7 pTPM)
- NXPH1: (group enriched, 21.6 pTPM)
- PLPP7 (phospholipid phosphatase 7 (inactive)): (cancer enhanced, 10.6 pTPM)
- BATF3: (cancer enhanced, 16.6 pTPM)
- CTNND2: (cancer enriched, 58.1 pTPM)
- CHRNB2: (cancer enhanced, 3.0 pTPM)
- GAL3ST4: (cancer enhanced, 45.0 pTPM)
- NRN1 (neuritin 1): (cancer enhanced, 95.3 pTPM)
- EPCIP: (group enriched, 24.2 pTPM)
- SFXN5: (cancer enhanced, 48.7 pTPM)
- PCDH17: (cancer enhanced, 15.4 pTPM)
- OLFM1: (cancer enhanced, 110.1 pTPM)
- OLIG1: (cancer enriched, 214.0 pTPM)
- PCDHB7: (cancer enriched, 9.5 pTPM)
- MAP1A: (cancer enhanced, 29.3 pTPM)
- HES5: (cancer enriched, 3.8 pTPM)
- C14orf132 (chromosome 14 open reading frame 132): (cancer enhanced, 21.8 pTPM)
- KIF5A: (group enriched, 83.7 pTPM)
- SYN1: (cancer enriched, 30.6 pTPM)
- PCDH10: (cancer enhanced, 18.1 pTPM)
- GRID1: (group enriched, 2.1 pTPM)
- TRIL: (cancer enhanced, 32.7 pTPM)
- CX3CR1: (group enriched, 39.8 pTPM)
- TNR: (cancer enriched, 16.6 pTPM)
- RUNDC3A: (group enriched, 28.8 pTPM)
- NAALAD2 (N-acetylated alpha-linked acidic dipeptidase 2): (group enriched, 1.1 pTPM)
- ALK: (group enriched, 2.1 pTPM)
- DNAJC6: (cancer enhanced, 12.0 pTPM)
- FXYD7: (group enriched, 25.6 pTPM)
- SLCO1C1: (cancer enriched, 9.5 pTPM)
- DNER: (cancer enriched, 142.7 pTPM)
- DENND5A: (cancer enhanced, 96.7 pTPM)
- TMEM151B: (cancer enhanced, 4.4 pTPM)
- PHF21B: (cancer enhanced, 5.1 pTPM)
- ABCD2: (cancer enriched, 2.9 pTPM)
- NLGN1: (group enriched, 12.7 pTPM)
- NUDT11: (cancer enhanced, 20.6 pTPM)
- LGI3: (group enriched, 10.0 pTPM)
- VSIG4: (cancer enriched, 177.2 pTPM)
- KLHDC8A: (group enriched, 93.7 pTPM)
- ASIC3: (group enriched, 6.4 pTPM)
- MED12L: (cancer enhanced, 2.5 pTPM)
- SLN: (group enriched, 54.3 pTPM)
- NTM: (cancer enhanced, 32.8 pTPM)
- CACNA1G: (cancer enhanced, 3.8 pTPM)
- ALDOC: (cancer enriched, 421.3 pTPM)
- TMPRSS5: (cancer enhanced, 10.2 pTPM)
- CSMD2: (cancer enhanced, 3.1 pTPM)
- MAGEE2: (cancer enriched, 1.9 pTPM)
- KIRREL3: (cancer enhanced, 4.2 pTPM)
- SAMD14: (cancer enhanced, 9.6 pTPM)
- NR2E1: (cancer enriched, 12.5 pTPM)
- LMO2: (cancer enhanced, 32.0 pTPM)
- FBLL1: (cancer enhanced, 9.3 pTPM)
- ARHGEF25 (Rho guanine nucleotide exchange factor 25): (cancer enhanced, 63.8 pTPM)
- BRSK1: (cancer enhanced, 37.2 pTPM)
- ENSG00000249773: (cancer enhanced, 3.9 pTPM)
- ARHGEF4: (cancer enhanced, 22.6 pTPM)
- MAP6D1: (cancer enhanced, 14.4 pTPM)
- GASK1A: (cancer enhanced, 10.8 pTPM)
- RAB3C: (cancer enhanced, 1.7 pTPM)
- NRCAM: (cancer enriched, 79.5 pTPM)
- WASF3: (cancer enhanced, 24.2 pTPM)
- PCDHB9: (cancer enhanced, 8.7 pTPM)
- CCDC184: (cancer enhanced, 11.2 pTPM)
- DIRAS3: (cancer enhanced, 35.0 pTPM)
- JAM3: (cancer enhanced, 52.7 pTPM)
- BSN: (cancer enhanced, 2.2 pTPM)
- GNAO1: (cancer enriched, 29.7 pTPM)
- ADCY2: (cancer enhanced, 18.3 pTPM)
- PCYT1B: (group enriched, 7.4 pTPM)
- GABRB1: (cancer enriched, 1.5 pTPM)
- BAALC: (cancer enriched, 339.4 pTPM)
- CNTNAP4: (cancer enriched, 2.5 pTPM)
- NPTX1: (cancer enhanced, 10.2 pTPM)
- HAPLN4: (cancer enriched, 5.8 pTPM)
- MTSS2: (cancer enhanced, 210.4 pTPM)
- PDGFRA: (cancer enhanced, 101.1 pTPM)
- ELMOD1: (cancer enriched, 15.5 pTPM)
- RYR3: (cancer enhanced, 5.2 pTPM)
- DUSP26: (cancer enhanced, 14.2 pTPM)
- CEND1: (group enriched, 41.7 pTPM)
- SLITRK3 (SLIT and NTRK like family member 3): (cancer enriched, 12.0 pTPM)
- LIX1: (cancer enhanced, 25.0 pTPM)
- PCDHGA12: (group enriched, 5.6 pTPM)
- TUBA1A: (cancer enriched, 3672.8 pTPM)
- EFEMP1: (cancer enhanced, 233.0 pTPM)
- CA10: (group enriched, 12.4 pTPM)
- ASTN1: (cancer enriched, 32.2 pTPM)
- NDRG2 (NDRG family member 2): (cancer enhanced, 521.9 pTPM)
- GPR75: (cancer enriched, 7.0 pTPM)
- PLD5: (cancer enhanced, 2.5 pTPM)
- GRIK5: (group enriched, 35.3 pTPM)
- GALR1: (group enriched, 1.7 pTPM)
- GSX1: (cancer enriched, 6.2 pTPM)
- SPINK8: (cancer enhanced, 17.8 pTPM)
- OPALIN: (cancer enriched, 3.2 pTPM)
- RNF180 (ring finger protein 180): (cancer enhanced, 13.5 pTPM)
- PURG: (group enriched, 4.8 pTPM)
- GPM6B: (cancer enriched, 497.0 pTPM)
- CST3: (cancer enhanced, 3923.4 pTPM)
- CLEC18B: (group enriched, 17.5 pTPM)
- CPE: (cancer enhanced, 556.6 pTPM)
- MMD2: (cancer enriched, 6.4 pTPM)
- PHKG1: (group enriched, 53.1 pTPM)
- C1QL1: (cancer enriched, 167.8 pTPM)
- SLC35F1: (group enriched, 26.1 pTPM)
- SYP: (group enriched, 45.8 pTPM)
- NEUROD1: (group enriched, 4.2 pTPM)
- CNR1: (cancer enriched, 26.4 pTPM)
- TMEM179: (cancer enhanced, 7.2 pTPM)
- SNX32 (sorting nexin 32): (group enriched, 3.3 pTPM)
- MKRN3: (cancer enhanced, 6.4 pTPM)
- RAB33A: (cancer enriched, 25.3 pTPM)
- BEX1: (cancer enriched, 236.4 pTPM)
- GPR37: (cancer enhanced, 17.3 pTPM)
- TECTA: (cancer enhanced, 1.0 pTPM)
- ROBO2: (cancer enhanced, 20.1 pTPM)
- CNTN2: (cancer enriched, 12.4 pTPM)
- LUZP2: (group enriched, 9.6 pTPM)
- HPCA: (cancer enriched, 17.0 pTPM)
- PLXNB3: (cancer enhanced, 47.6 pTPM)
- BRSK2: (cancer enhanced, 12.8 pTPM)
- KIF5C: (group enriched, 7.5 pTPM)
- SMARCD3: (cancer enhanced, 109.9 pTPM)
- SLC25A18: (group enriched, 35.2 pTPM)
- CLIP3 (CAP-Gly domain containing linker protein 3): (cancer enriched, 119.9 pTPM)
- GPR12: (group enriched, 1.6 pTPM)
- RLBP1: (group enriched, 7.0 pTPM)
- CADM2: (cancer enriched, 19.2 pTPM)
- PADI2: (cancer enhanced, 51.5 pTPM)
- NTNG2 (netrin G2): (cancer enhanced, 4.2 pTPM)
- CHRNA9: (group enriched, 6.2 pTPM)
- JPH3: (cancer enhanced, 3.6 pTPM)
- HAP1 (huntingtin associated protein 1): (cancer enhanced, 19.8 pTPM)
- GRID2: (cancer enriched, 5.1 pTPM)
- FMN2: (group enriched, 24.5 pTPM)
- ADRA1D: (cancer enhanced, 2.4 pTPM)
- RIT2: (cancer enriched, 11.1 pTPM)
- VSTM2B: (cancer enriched, 6.9 pTPM)
- NXPH3: (cancer enhanced, 4.6 pTPM)
- SCG2: (group enriched, 110.0 pTPM)
- SYT6: (cancer enhanced, 4.7 pTPM)
- VXN: (cancer enriched, 50.4 pTPM)
- SCN3B: (cancer enriched, 6.0 pTPM)
- MAB21L1: (cancer enhanced, 1.5 pTPM)
- TEX26: (cancer enriched, 3.7 pTPM)
- CARNS1: (group enriched, 7.5 pTPM)
- DDN: (cancer enhanced, 3.4 pTPM)
- FIMP1: (cancer enhanced, 1.1 pTPM)
- LILRA1: (cancer enhanced, 1.3 pTPM)
- VOPP1 (VOPP1 WW domain binding protein): (cancer enhanced, 327.6 pTPM)
- NRGN: (cancer enhanced, 79.2 pTPM)
- SLC2A5: (group enriched, 33.2 pTPM)
- CRYBB1: (group enriched, 4.5 pTPM)
- CCDC136: (cancer enhanced, 15.9 pTPM)
- NLGN4Y: (cancer enhanced, 5.0 pTPM)
- PCDHGB6: (cancer enhanced, 7.7 pTPM)
- GRIN1: (group enriched, 4.6 pTPM)
- TXLNB: (cancer enhanced, 3.9 pTPM)
- TSPAN31: (cancer enhanced, 187.9 pTPM)
- IGSF9B: (cancer enhanced, 6.3 pTPM)
- WDR49: (cancer enhanced, 2.7 pTPM)
- PLPPR1: (cancer enhanced, 16.3 pTPM)
- MEIS3: (cancer enhanced, 59.3 pTPM)
- CORO2B: (group enriched, 65.3 pTPM)
- SYNDIG1: (cancer enhanced, 23.5 pTPM)
- SCN4B: (cancer enhanced, 10.7 pTPM)
- ANKS1B: (cancer enhanced, 11.1 pTPM)
- RFTN2: (cancer enriched, 25.9 pTPM)
- ARHGEF26: (cancer enhanced, 12.7 pTPM)
- ECE2: (cancer enriched, 5.4 pTPM)
- GPM6A: (cancer enriched, 455.3 pTPM)
- GALNT13: (cancer enriched, 10.4 pTPM)
- MGARP: (group enriched, 5.6 pTPM)
- MAGED4B: (cancer enriched, 53.2 pTPM)
- TMEM235: (cancer enriched, 2.1 pTPM)
- IL17D: (cancer enhanced, 73.4 pTPM)
- NCAM2: (group enriched, 12.8 pTPM)
- BBOX1: (group enriched, 53.1 pTPM)
- PRR18: (group enriched, 5.4 pTPM)
- TSC22D4: (cancer enriched, 667.4 pTPM)
- SCRT1: (cancer enhanced, 1.1 pTPM)
- NHLH1: (group enriched, 3.8 pTPM)
- CACNG4 (calcium voltage-gated channel auxiliary subunit gamma 4): (cancer enhanced, 56.9 pTPM)
- BRINP3: (group enriched, 21.1 pTPM)
- SRRM4: (cancer enriched, 2.2 pTPM)
- GPR173: (cancer enhanced, 16.5 pTPM)
- SYNPR: (cancer enhanced, 3.6 pTPM)
- REEP2: (cancer enriched, 76.2 pTPM)
- LRRC17: (cancer enhanced, 21.7 pTPM)
- TMT1B: (cancer enhanced, 181.1 pTPM)
- TTBK1: (cancer enriched, 6.7 pTPM)
- ADCY8: (cancer enriched, 14.3 pTPM)
- BRINP2: (cancer enriched, 15.9 pTPM)
- RERGL: (cancer enhanced, 6.1 pTPM)
- RFX4: (cancer enriched, 46.0 pTPM)
- GNG7: (cancer enhanced, 37.3 pTPM)
- CDH2 (cadherin 2): (cancer enhanced, 82.4 pTPM)
- WDR38: (group enriched, 5.1 pTPM)
- ATCAY: (cancer enriched, 27.6 pTPM)
- ANGPTL6: (group enriched, 2.0 pTPM)
- C2orf72: (group enriched, 2.3 pTPM)
- KCNIP2: (cancer enhanced, 10.1 pTPM)
- FPR1: (cancer enhanced, 76.1 pTPM)
- KCNJ10: (cancer enriched, 42.8 pTPM)
- KHDRBS3: (cancer enhanced, 72.3 pTPM)
- LRRC3B: (cancer enhanced, 8.4 pTPM)
- SYT3: (cancer enhanced, 4.6 pTPM)
- DLX1: (cancer enhanced, 6.9 pTPM)
- ADGRB1: (cancer enriched, 21.7 pTPM)
- NDRG4: (cancer enhanced, 84.3 pTPM)
- FAM181A: (group enriched, 12.2 pTPM)
- PAQR6: (cancer enriched, 32.5 pTPM)
- CSRP2 (cysteine and glycine rich protein 2): (cancer enhanced, 287.9 pTPM)
- CBARP: (cancer enhanced, 6.1 pTPM)
- RTN1: (cancer enhanced, 49.8 pTPM)
- KCNIP1: (cancer enriched, 73.5 pTPM)
- LINGO3: (cancer enhanced, 2.4 pTPM)
- CA3: (group enriched, 53.6 pTPM)
- PLA2G5: (cancer enriched, 21.8 pTPM)
- FLRT1: (cancer enhanced, 4.1 pTPM)
- PEX5L: (cancer enhanced, 2.1 pTPM)
- SHISA7: (cancer enriched, 3.9 pTPM)
- ATAT1: (cancer enhanced, 7.1 pTPM)
- APBA2: (cancer enhanced, 10.6 pTPM)
- LRRC4B: (group enriched, 64.3 pTPM)
- CAMK2A: (cancer enriched, 12.3 pTPM)
- GSDME: (cancer enhanced, 55.1 pTPM)
- TMIE: (group enriched, 10.9 pTPM)
- TMEM196 (transmembrane protein 196): (cancer enhanced, 1.7 pTPM)
- NEU4: (group enriched, 9.6 pTPM)
- KCNIP4: (cancer enhanced, 9.2 pTPM)
- B3GALT1: (cancer enhanced, 3.6 pTPM)
- GPC2: (cancer enhanced, 13.0 pTPM)
- NACAD: (group enriched, 25.7 pTPM)
- BEND5: (cancer enhanced, 4.7 pTPM)
- LINGO1: (cancer enhanced, 45.0 pTPM)
- DCLK2: (cancer enriched, 79.2 pTPM)
- CYP19A1: (cancer enhanced, 2.5 pTPM)
- ZNF521: (cancer enhanced, 23.9 pTPM)
- TMEM132E: (cancer enhanced, 9.9 pTPM)
- SEPTIN14: (cancer enriched, 11.6 pTPM)
- ZIC4: (cancer enhanced, 2.5 pTPM)
- NDP: (cancer enriched, 46.2 pTPM)
- KCNJ4: (group enriched, 3.6 pTPM)
- RORB: (group enriched, 3.3 pTPM)
- CNTNAP1: (cancer enhanced, 20.3 pTPM)
- PIRT: (cancer enriched, 9.0 pTPM)
- SYN2 (synapsin II): (cancer enhanced, 7.8 pTPM)
- STX1B: (cancer enriched, 9.7 pTPM)
- ENSG00000284931: (group enriched, 3.3 pTPM)
- CNDP1: (cancer enriched, 4.3 pTPM)
- BCHE: (group enriched, 72.4 pTPM)
- ARSF: (cancer enhanced, 5.1 pTPM)
- SLC5A11: (cancer enhanced, 1.2 pTPM)
- GNAZ: (cancer enhanced, 16.3 pTPM)
- ZNF804A: (cancer enriched, 1.5 pTPM)
- NKX6-2: (cancer enriched, 5.2 pTPM)
- PCDHGC3: (group enriched, 675.8 pTPM)
- SLC45A1: (cancer enhanced, 6.3 pTPM)
- S100B (S100 calcium binding protein B): (group enriched, 1024.8 pTPM)
- DIRAS1: (cancer enhanced, 29.9 pTPM)
- KCNA6 (potassium voltage-gated channel subfamily A member 6): (group enriched, 4.6 pTPM)
- PPP1R1C: (cancer enriched, 4.5 pTPM)
- DCC: (cancer enhanced, 2.1 pTPM)
- IGDCC4: (cancer enhanced, 5.7 pTPM)
- JPH4: (cancer enhanced, 16.1 pTPM)
- SLITRK1: (cancer enriched, 3.1 pTPM)
- MAGI2: (cancer enriched, 22.5 pTPM)
- MLLT11: (cancer enhanced, 79.2 pTPM)
- HAPLN2: (cancer enriched, 15.2 pTPM)
- ADGRB2: (cancer enriched, 40.9 pTPM)
- NCAN: (cancer enriched, 125.7 pTPM)
- BCAN: (cancer enriched, 904.5 pTPM)
- CNTFR: (group enriched, 42.2 pTPM)
- PIANP (PILR alpha associated neural protein): (group enriched, 30.2 pTPM)
- PCDHGB7: (cancer enhanced, 23.8 pTPM)
- CDKN2C: (cancer enhanced, 129.6 pTPM)
- CRHBP: (group enriched, 1.7 pTPM)
- PDE8B: (cancer enhanced, 2.1 pTPM)
- NLGN3: (cancer enriched, 39.5 pTPM)
- TMEM100: (cancer enhanced, 30.1 pTPM)
- GPR37L1: (cancer enriched, 55.2 pTPM)
- LMO1: (cancer enriched, 16.4 pTPM)
- VSTM2A: (group enriched, 9.3 pTPM)
- RASL10B: (group enriched, 12.1 pTPM)
- FYN: (cancer enhanced, 182.7 pTPM)
- BEST3: (cancer enriched, 14.0 pTPM)
- KLRC3: (cancer enriched, 4.0 pTPM)
- GSG1L: (cancer enriched, 19.8 pTPM)
- ERMN: (cancer enriched, 19.3 pTPM)
- C3orf70: (cancer enhanced, 13.9 pTPM)
- SLITRK2: (cancer enhanced, 9.4 pTPM)
- CNGA3: (cancer enriched, 15.0 pTPM)
- SH3GL3: (cancer enhanced, 3.5 pTPM)
- NECAB1: (cancer enhanced, 5.5 pTPM)
- TAC4: (group enriched, 1.6 pTPM)
- ETV1: (cancer enhanced, 85.5 pTPM)
- SOX2: (cancer enhanced, 224.8 pTPM)
- NETO1: (cancer enhanced, 4.2 pTPM)
- RNASE2: (cancer enriched, 27.9 pTPM)
- NR2F1: (cancer enhanced, 57.5 pTPM)
- HEY1: (cancer enhanced, 97.4 pTPM)
- FIBIN: (group enriched, 56.0 pTPM)
- NIPSNAP2: (cancer enhanced, 336.2 pTPM)
- SCRG1: (cancer enriched, 50.4 pTPM)
- ENHO: (cancer enriched, 89.0 pTPM)
- RNFT2: (cancer enhanced, 10.2 pTPM)
- FOXG1: (cancer enriched, 33.4 pTPM)
- STMN4: (cancer enriched, 63.2 pTPM)
- CCER2: (group enriched, 4.8 pTPM)
- NNAT: (group enriched, 144.7 pTPM)
- KCTD4: (cancer enhanced, 1.8 pTPM)
- PLD4: (cancer enhanced, 25.7 pTPM)
- TMEM35A: (cancer enhanced, 14.2 pTPM)
- PCDHGB3: (cancer enhanced, 2.2 pTPM)
- DYNLT5: (cancer enriched, 6.1 pTPM)
- EVI2A: (cancer enhanced, 35.9 pTPM)
- FAM43B: (cancer enhanced, 7.0 pTPM)
- BMERB1: (cancer enhanced, 94.6 pTPM)
- ADAM22: (cancer enhanced, 9.2 pTPM)
- SLC4A10: (cancer enhanced, 2.8 pTPM)
- GRIA1 (glutamate ionotropic receptor AMPA type subunit 1): (cancer enriched, 23.7 pTPM)
- GPR17: (cancer enriched, 5.2 pTPM)
- STMN2 (stathmin 2): (group enriched, 55.7 pTPM)
- ANKFN1: (cancer enhanced, 2.7 pTPM)
- ENPP6: (cancer enriched, 5.7 pTPM)
- NOL4: (group enriched, 4.2 pTPM)
- GRIK4: (cancer enriched, 6.7 pTPM)
- SYT11 (synaptotagmin 11): (cancer enriched, 187.2 pTPM)
- SH3GL2: (group enriched, 13.4 pTPM)
- NRXN1: (cancer enriched, 16.3 pTPM)
- WSCD1: (cancer enriched, 47.0 pTPM)
- FAT3 (FAT atypical cadherin 3): (cancer enriched, 5.3 pTPM)
- PGAM2: (cancer enriched, 62.9 pTPM)
- SLC6A9: (cancer enhanced, 51.2 pTPM)
- FGF1: (cancer enriched, 76.8 pTPM)
- FUT9: (cancer enhanced, 2.2 pTPM)
- PEA15: (cancer enhanced, 857.0 pTPM)
- GPRC5B: (cancer enhanced, 138.6 pTPM)
- CADPS: (cancer enhanced, 21.9 pTPM)
- DOK5: (cancer enhanced, 42.1 pTPM)
- INSYN2A: (group enriched, 6.0 pTPM)
- ACSL6: (group enriched, 6.9 pTPM)
- SOX1: (cancer enhanced, 2.6 pTPM)
- CFAP52: (cancer enhanced, 4.3 pTPM)
- LPAR4 (lysophosphatidic acid receptor 4): (cancer enhanced, 2.1 pTPM)
- NAT16: (cancer enhanced, 3.8 pTPM)
- LYPD1: (cancer enhanced, 72.1 pTPM)
- SHANK1: (cancer enhanced, 2.7 pTPM)
- TMEM198: (cancer enhanced, 19.7 pTPM)
- KCNAB3: (cancer enhanced, 5.1 pTPM)
- ST8SIA1: (cancer enhanced, 7.0 pTPM)
- CNN3: (cancer enhanced, 735.1 pTPM)
- KLRC4: (cancer enhanced, 1.7 pTPM)
- IGSF11: (group enriched, 23.1 pTPM)
- PCDHGC5: (cancer enriched, 9.9 pTPM)
- ID4: (cancer enhanced, 117.3 pTPM)
- NKX2-2: (group enriched, 19.5 pTPM)
- GRIK3: (cancer enriched, 23.9 pTPM)
- DEFA1B: (cancer enhanced, 2.9 pTPM)
- SLC22A17: (cancer enhanced, 145.4 pTPM)
- TGFB2 (transforming growth factor beta 2): (cancer enhanced, 26.1 pTPM)
- PCDH9: (cancer enriched, 13.1 pTPM)
- PDPN: (cancer enhanced, 216.3 pTPM)
- GDPD2 (glycerophosphodiester phosphodiesterase domain containing 2): (cancer enhanced, 18.4 pTPM)
- RTP5: (cancer enriched, 1.1 pTPM)
- KHDC1 (KH domain containing 1): (cancer enhanced, 15.0 pTPM)
- SRPX: (group enriched, 105.0 pTPM)
- RAB39B (RAB39B, member RAS oncogene family): (cancer enhanced, 10.3 pTPM)
- PTN: (cancer enriched, 1035.9 pTPM)
- HEPN1: (cancer enriched, 141.9 pTPM)
- TMEM151A: (cancer enhanced, 7.5 pTPM)
- NAP1L3: (cancer enhanced, 20.9 pTPM)
- SLC8A3: (cancer enriched, 5.0 pTPM)
- MSI1: (cancer enhanced, 29.4 pTPM)
- DBI: (cancer enhanced, 1952.5 pTPM)
- ZNF536: (cancer enhanced, 2.9 pTPM)
- DMRTA2: (cancer enhanced, 9.1 pTPM)
- HOPX: (group enriched, 487.0 pTPM)
- KCNN3 (potassium calcium-activated channel subfamily N member 3): (cancer enhanced, 10.1 pTPM)
- SLC39A12 (solute carrier family 39 member 12): (cancer enriched, 4.8 pTPM)
- MOBP: (cancer enriched, 17.2 pTPM)
- DPYSL2: (cancer enhanced, 215.4 pTPM)
- C2orf66: (cancer enhanced, 2.3 pTPM)
- SIX6: (group enriched, 1.5 pTPM)
- OTP: (cancer enhanced, 3.0 pTPM)
- AMPH: (cancer enhanced, 10.9 pTPM)
